hormone catabolic process
Homo sapiens, miEAA, miRPathDB GO Biological process mature

microRNAs (3):
- hsa-miR-198
- hsa-miR-205-5p
- hsa-miR-4787-5p
